# Iqsec1

Organism: Mus musculus
Source: miEAA, NPInter mature

microRNAs (2):
- mmu-miR-329-3p
- mmu-miR-362-3p
